GO term: negative regulation of response to drug
Species: Rattus norvegicus
Database: Gene Ontology annotations
Description: Any process that stops, prevents or reduces the frequency, rate or extent of response to drug.
Identifier: GO:2001024
Parent terms: is a negative regulation of response to stimulus; is a regulation of response to drug
Regulates: negatively regulates response to xenobiotic stimulus
Child terms with annotated genes: negative regulation of xenobiotic detoxification by transmembrane export across the plasma membrane (16); negative regulation of cellular response to drug (1)
Aspect: biological process
Evidence codes: ISO sequence orthology

Genes annotated directly (1):
- Mir185 (microRNA 185): involved in, ISO

Further genes annotated to more specific terms (16):
Mir9-1, Mir451a, Mir130b, Mir133b, Mir34b, Mir326, Mir9-3, Mir129-1, Mir1a-1, Mir133a1, Mir9-2, Mir3582, Mir129-2, Mir186, Mir1, Mir873
